Glucosylceramidase (GBA)
Therapeutic Target Database, successful target

Gene: GBA
Synonyms: SGTase; Lysosomal acid glucosylceramidase; Lysosomal acid GCase; Imiglucerase; GLUC; GC; D-glucosyl-N-acylsphingosine glucohydrolase; Cholesteryl-beta-glucosidase; Cholesterol glucosyltransferase; Beta-glucocerebrosidase; Beta-GC; Alglucerase; Acid beta-glucosidase
Class: Glycosylase
EC number: EC 3.2.1.45
Function: Glucosylceramidase that catalyzes, within the lysosomal compartment, the hydrolysis of glucosylceramide/GlcCer into free ceramide and glucose. Thereby, plays a central role in the degradation of complex lipids and the turnover of cellular membranes. Through the production of ceramides, participates to the PKC-activated salvage pathway of ceramide formation. Also plays a role in cholesterol metabolism. May either catalyze the glucosylation of cholesterol, through a transglucosylation reaction that transfers glucose from glucosylceramide to cholesterol. The short chain saturated C8:0-GlcCer and the mono-unsaturated C18:0-GlcCer being the most effective glucose donors for that transglucosylation reaction. Under specific conditions, may alternatively catalyze the reverse reaction, transferring glucose from cholesteryl-beta-D-glucoside to ceramide. Finally, may also hydrolyze cholesteryl-beta-D-glucoside to produce D-glucose and cholesterol.

Drugs by highest clinical status
Approved: Velaglucerase alfa (modulator); Taliglucerase alfa (modulator)
Phase 2: Isofagomine tartrate (inhibitor)
Discontinued in Phase 2: Afegostat
Preclinical: NCGC607; N-Octyl-beta-valienamine
Investigative: L-Isofagomine (inhibitor); (2R,3S,4S,5R)-2-propylpiperidine-3,4,5-triol (inhibitor); N-(Propylamide-acetophenone)-1-deoxynojirimycin (inhibitor); (2R,3S,4S,5R)-2-nonylpiperidine-3,4,5-triol (inhibitor); N-(Propylamide-benzophenone)-1-deoxynojirimycin (inhibitor); (2R,3S,4S,5R)-2-hexylpiperidine-3,4,5-triol (inhibitor); 1,5-Dideoxy-1,5-imino-D-xylitol (inhibitor); 2-(Acetylamino)-2-Deoxy-a-D-Glucopyranose (inhibitor)
